Organism: Mus musculus
Source: miEAA, GO Annotations indirect mature

microRNAs (1):
mmu-miR-3969

microRNA set: orexin receptor activity (GO:0016499)
